GO term: proton-transporting two-sector ATPase complex, catalytic domain
Species: Candida dubliniensis CD36
Database: Gene Ontology annotations
Description: A protein complex that forms part of a proton-transporting two-sector ATPase complex and catalyzes ATP hydrolysis or synthesis. The catalytic domain (F1, V1, or A1) comprises a hexameric catalytic core and a central stalk, and is peripherally associated with the membrane when the two-sector ATPase is assembled.
Identifier: GO:0033178
Parent terms: is a membrane protein complex; part of proton-transporting two-sector ATPase complex
Child terms with annotated genes: proton-transporting V-type ATPase, V1 domain (4)
Aspect: cellular component
Evidence codes: IEA electronic annotation

Genes annotated directly (1):
- VMA4 (H(+)-transporting V1 sector ATPase subunit E): part of, IEA

Further genes annotated to more specific terms (4):
VMA13, VMA2, VMA5, VMA7
